# anion homeostasis (GO:0055081)

Organism: Danio rerio
Source: FishEnrichr library GO Biological Process GeneRIF Predicted zscore
Set type: genes predicted for the term from their co-expression with genes already linked to it

Genes (82):
- acvrl1 (activin A receptor like type 1)
- agt (angiotensinogen)
- apoa4b.1 (apolipoprotein A4 b, tandem duplicate 1)
- apoba (apolipoprotein Ba)
- atoh1a (atonal bHLH transcription factor 1a)
- atp1a1a.2 (ATPase Na+/K+ transporting subunit alpha 1a, tandem duplicate 2)
- atp1a2a (ATPase Na+/K+ transporting subunit alpha 2a)
- atp2a1 (ATPase sarcoplasmic/endoplasmic reticulum Ca2+ transporting 1)
- bmp2a (bone morphogenetic protein 2a)
- canx (calnexin)
- cdkn1d (cyclin-dependent kinase inhibitor 1D)
- chrnd (cholinergic receptor nicotinic delta subunit)
- clcn2c (chloride voltage-gated channel 2c)
- col4a5 (collagen type IV alpha 5 chain)
- col4a6 (collagen, type IV, alpha 6)
- cxadr (CXADR cell adhesion molecule)
- cyp1a (cytochrome P450, family 1, subfamily A)
- dkk2 (dickkopf WNT signaling pathway inhibitor 2)
- dlc (deltaC)
- dlx4b (distal-less homeobox 4b)
- dlx5a (distal-less homeobox 5a)
- ebf2 (EBF transcription factor 2)
- eif3ha (eukaryotic translation initiation factor 3, subunit H, a)
- erbb3a (erb-b2 receptor tyrosine kinase 3a)
- fabp1b.1 (fatty acid binding protein 1b, tandem duplicate 1)
- fgf10a (fibroblast growth factor 10a)
- fgf10b (fibroblast growth factor 10b)
- foxi3a (forkhead box I3a)
- foxo4 (forkhead box O4)
- foxq1a (forkhead box Q1a)
- foxq1b (forkhead box Q1b)
- fscn2b (fascin actin-bundling protein 2, retinal b)
- gadd45aa (growth arrest and DNA damage inducible alpha a)
- gamt (guanidinoacetate N-methyltransferase)
- gapdh (glyceraldehyde-3-phosphate dehydrogenase)
- gata3 (GATA binding protein 3)
- gcm2 (GCM transcription factor 2)
- gfi1aa (growth factor independent 1A transcription repressor a)
- gh1 (growth hormone 1)
- ghrb (growth hormone receptor b)
- gon4lb (gon-4 like b)
- gpx4a (glutathione peroxidase 4a)
- grhl1 (grainyhead like transcription factor 1)
- iars1 (isoleucyl-tRNA synthetase 1)
- ifi30a (IFI30 lysosomal thiol reductase a)
- inppl1a (inositol polyphosphate phosphatase like 1a)
- krt8 (keratin 8)
- matn1 (matrilin 1)
- met (MET proto-oncogene, receptor tyrosine kinase)
- msrb3 (methionine sulfoxide reductase B3)
- mthfd1b (methylenetetrahydrofolate dehydrogenase (NADP+ dependent) 1b)
- mybpc1 (myosin binding protein C1)
- mylpfa (myosin light chain, phosphorylatable, fast skeletal muscle a)
- myo18aa (myosin XVIIIAa)
- myo1cb (myosin Ic, paralog b)
- naca (nascent polypeptide associated complex subunit alpha)
- nme2b.1 (NME/NM23 nucleoside diphosphate kinase 2b, tandem duplicate 1)
- nme2b.2 (NME/NM23 nucleoside diphosphate kinase 2b, tandem duplicate 2)
- nqo1 (NAD(P)H dehydrogenase, quinone 1)
- otol1a (otolin 1a)
- paics (phosphoribosylaminoimidazole carboxylase, phosphoribosylaminoimidazole succinocarboxamide synthetase)
- pax1b (paired box 1b)
- pax9 (paired box 9)
- pcsk5a (proprotein convertase subtilisin/kexin type 5a)
- pomca (proopiomelanocortin a)
- ppp2r3a (protein phosphatase 2, regulatory subunit B'', alpha)
- rapsn (receptor-associated protein of the synapse, 43kD)
- rbm24a (RNA binding motif protein 24a)
- rbp4 (retinol binding protein 4, plasma)
- rpl5a (ribosomal protein L5a)
- s100s (S100 calcium binding protein S)
- sdc2 (syndecan 2)
- slc12a10.2 (solute carrier family 12 member 10, tandem duplicate 2)
- slc17a8 (solute carrier family 17 member 8)
- smpd2a (sphingomyelin phosphodiesterase 2a)
- smtlb (somatolactin beta)
- smyd1a (SET and MYND domain containing 1a)
- smyhc1 (slow myosin heavy chain 1)
- stac3 (SH3 and cysteine rich domain 3)
- thbs4b (thrombospondin 4b)
- tmod4 (tropomodulin 4 (muscle))
- trim63a (tripartite motif containing 63a)
